Tyrosine-protein kinase TXK (TXK)
Therapeutic Target Database, literature-reported target

Gene: TXK
Synonyms: Resting lymphocyte kinase; RLK; Protein-tyrosine kinase 4; PTK4
EC number: EC 2.7.10.2
Function: Non-receptor tyrosine kinase that plays a redundant role with ITK in regulation of the adaptive immune response. Regulates the development, function and differentiation of conventional T-cells and nonconventional NKT-cells. When antigen presenting cells (APC) activate T-cell receptor (TCR), a series of phosphorylation lead to the recruitment of TXK to the cell membrane, where it is phosphorylated at Tyr-420. Phosphorylation leads to TXK full activation. Contributes also to signaling from many receptors and participates in multiple downstream pathways, including regulation of the actin cytoskeleton. Like ITK, can phosphorylate PLCG1, leading to its localization in lipid rafts and activation, followed by subsequent cleavage of its substrates. In turn, the endoplasmic reticulum releases calcium in the cytoplasm and the nuclear activator of activated T-cells (NFAT) translocates into the nucleus to perform its transcriptional duty. With PARP1 and EEF1A1, TXK forms a complex that acts as a T-helper 1 (Th1) cell-specific transcription factor and binds the promoter of IFNG to directly regulate its transcription, and is thus involved importantly in Th1 cytokine production. Phosphorylates both PARP1 and EEF1A1. Phosphorylates also key sites in LCP2 leading to the up-regulation of Th1 preferred cytokine IL-2. Phosphorylates 'Tyr-201' of CTLA4 which leads to the association of PI-3 kinase with the CTLA4 receptor.

Drugs by highest clinical status
Investigative: PMID17600705C23 (inhibitor); PMID24915291C31 (inhibitor); PMID24915291C38 (inhibitor)
